Organism: Homo sapiens
Source: BloodGen3 blood transcription modules
Method: co-expression across 16 blood transcriptome conditions

Genes (130):
ACTR8, ADTRP, AGMAT, ALG11, AMMECR1, ARMCX3, ASPSCR1, ATAD2, BBS7, BRI3BP, C5orf24, CASK, CCNYL1, CENPL, CEP68, CFAP298, CHN2, DCAF1, DIABLO, DNAJC19, DNAJC21, DOCK9, EARS2, ECD, ERCC1,
FAIM, FAM3C, FANCL, FASTKD2, FASTKD3, FBXO22, FBXO32, FUBP1, GEMIN2, GPAM, GPR180, GRAMD2B, GTF2H3, GTPBP8, GUSBP15, HNRNPF, HSPA4, IFT38, IL12RB1, IMMP2L, INTS14, IVD, LOC153364, LOC642178, LOC644096,
LOC644869, LOC647009, LOC650845, LOC652324, LOC652615, LOC653234, LOC653383, LOC731999, LOC90624, LRP8, LRRC20, HS.284464, HS.352549, HS.443490, HS.527071, HS.534439, HS.561603, HS.88156, MCPH1, METTL18, MTFR1, NAA16, NME6, NOTCH2NLA, NR1D2, NSUN5P2, NUP35, OSGEPL1, PCBD1, PCGF6, PDCL,
PEDS1-UBE2V1, PEX7, PIBF1, PTCD2, RAB23, RAD51C, RBM3, RBM41, RFC1, RNF8, RPL23AP7, RPL32, RYK, SBDSP1, SDHAP1, SERPINB9, SLC10A7, SLC4A7, SLFN12, SNAPC5, SOCS2, SPRING1, STAG3L1, SYNJ2, TAF1A,
TBCE, TCTN3, TDRD3, THNSL1, TIAM1, TIGD2, TNFRSF25, TRIM24, TUBE1, TXNDC15, UBR7, USP37, WDR43, XYLT1, YAF2, YTHDC2, ZC2HC1A, ZGPAT, ZHX1, ZNF136, ZNF235, ZNF236, ZNF426, ZNF669

Module: M16.4
Module aggregate: A6
